Organism: Homo sapiens
Source: Enrichr library Transcription Factor PPIs
Set type: proteins that physically interact with the named protein or belong to its complex

Genes (219):
ACTB, ACTC1, ACTG1, ACTL6A, ACTL6B, ADD1, ADNP, AHR, ANGPTL4, AR, ARID1A, ARID1B, ARID2, ATF3, BAZ1B, BCL6, BCL7A, BCL7B, BCL7C, BICRA, BRCA1, BRD4, BRD7, BRD9, BRWD1,
CAD, CAND1, CARM1, CBX1, CBX3, CBX5, CCNE1, CDK19, CDK8, CDKN2A, CDX2, CDYL, CEBPA, CEBPB, CHD4, CHD7, CHFR, CHMP5, CIITA, COPS5, CPSF2, CREB1, CREBBP, CSNK2A1, CTNNB1,
CUL3, DDX5, DPF1, DPF2, DPF3, EPAS1, ESR1, ESRRB, ETS2, EYA1, FANCA, FOXP3, GABARAPL2, GATA1, GATA4, GMNN, H2AX, H2BC21, H3-3A, H3C1, H3C14, H4C6, HDAC1, HDAC2, HDAC3,
HDAC9, HIC1, HIF1A, HNRNPC, HSF1, HSF4, HSP90B1, IKBKE, IKZF1, ING1, IRF1, JUNB, KDM4A, KDM4B, KDM4C, KDM6A, KDM6B, KLF1, KLF4, KPNA2, LMNB1, MAML1, MARK4, MBD3, MCPH1,
MED17, MED6, MPHOSPH6, MRTFA, MYBBP1A, MYC, MYEF2, MYOCD, MYOD1, MYOG, NANOG, NCOA1, NCOR1, NCOR2, NEUROD1, NEUROG2, NF1, NFE2L2, NFKB2, NONO, NOTCH1, NPM1, NR1H2, NR1H4, NR2C1,
NR3C1, NR4A2, NSD2, NSD3, NUMA1, PABPN1, PALS2, PAX6, PBRM1, PBX1, PCLAF, PCNA, PHB1, PHF10, PML, PMS2, POLR2A, POU5F1, PPARG, PRMT5, RAP1A, RB1, RBBP4, RBL1, RBL2,
RBPJ, RCOR1, RELB, REST, RFC1, RFXAP, RPA1, RPS6KA5, RUNX1, RXRA, SALL4, SETD7, SFPQ, SIN3A, SIN3B, SIRT7, SIX1, SMAD2, SMAD3, SMARCA1, SMARCA2, SMARCAD1, SMARCB1, SMARCC1, SMARCC2,
SMARCD1, SMARCD2, SMARCD3, SMARCE1, SNIP1, SP1, SRF, SRGAP3, SRRM2, SS18, SS18L1, STAT1, STAT2, STAT3, STAT5A, STAT6, STK11, SUMO1, SUMO2, TAF10, TAF9, TAT, TBX20, TBX21, TBX5,
TCF3, TFCP2L1, TMF1, TOP2B, TOPBP1, TP53, TRIM28, TRIM33, UBC, UBE2O, USF1, VCAM1, VDR, WDR77, YY1, ZEB1, ZMIZ2, ZMYND11, ZMYND8

Gene set: SMARCA4
